Organism: Homo sapiens
Source: Enrichr library Rummagene signatures
Set type: gene sets mined from supplementary tables of open-access papers
Resource: https://rummagene.com/

Labelled down (14):
B4GALT1, CHST4, B3GNT2, B4GALT2, B3GNT7, CHST1, ST3GAL2, FUT8, CHST6, B4GALT4, ST3GAL3, CHST5, B4GALT3, ST3GAL1

Gene list: PMC4496176-oncotarget-06-8687-s002.xls-breast down-regulated-Unnamed 41
Study: PMC4496176
